Organism: Homo sapiens
Source: miEAA, Published cell specific mature

microRNAs (3):
hsa-miR-1245b-5p, hsa-miR-320e, hsa-miR-3659

microRNA set: Placental epithelial cell
